# NONMMUG005634

Organism: Mus musculus
Source: miEAA, NPInter precursor

microRNAs (3):
mmu-mir-132, mmu-mir-212, mmu-mir-224
